# PROPRANOLOL

Organism: Homo sapiens
Source: Probes & Drugs

Targets (35):
- ABCB1 (ATP binding cassette subfamily B member 1): biochemical pActivity 4.32
- ADRA1A (adrenoceptor alpha 1A): biochemical pActivity 4.96
- ADRA2A (adrenoceptor alpha 2A): biochemical pActivity 4.56
- ADRA2C (adrenoceptor alpha 2C): biochemical pActivity 4.82
- ADRB1 (adrenoceptor beta 1): biochemical pActivity 8.62
- ADRB2 (adrenoceptor beta 2): biochemical pActivity 8.62
- ADRB3 (adrenoceptor beta 3): biochemical pActivity 8.62
- AGTR1 (angiotensin II receptor type 1): biochemical pActivity 4.69
- ALDH1A1 (aldehyde dehydrogenase 1 family member A1): biochemical pActivity 4.55
- CACNA1C (calcium voltage-gated channel subunit alpha1 C): biochemical pActivity 5.7; cellular pActivity 4.68
- CYP1A2 (cytochrome P450 family 1 subfamily A member 2): cellular pActivity 5.4
- CYP2D6 (cytochrome P450 family 2 subfamily D member 6 (gene/pseudogene)): biochemical pActivity 5.51; cellular pActivity 5.7
- DRD2 (dopamine receptor D2): biochemical pActivity 5.55
- DRD3 (dopamine receptor D3): biochemical pActivity 5.0
- HTR1A (5-hydroxytryptamine receptor 1A): other; biochemical pActivity 6.49; cellular pActivity 5.72
- HTR1B (5-hydroxytryptamine receptor 1B): other; biochemical pActivity 6.2
- HTR2A (5-hydroxytryptamine receptor 2A): biochemical pActivity 5.9; cellular pActivity 6.1
- HTR2B (5-hydroxytryptamine receptor 2B): biochemical pActivity 6.68; cellular pActivity 6.47
- HTR2C (5-hydroxytryptamine receptor 2C): biochemical pActivity 5.72; cellular pActivity 5.78
- HTR5BP (5-hydroxytryptamine receptor 5B, pseudogene): biochemical pActivity 5.2
- HTR6 (5-hydroxytryptamine receptor 6): biochemical pActivity 6.27; cellular pActivity 5.68
- HTR7 (5-hydroxytryptamine receptor 7): biochemical pActivity 5.22
- KCNH2 (potassium voltage-gated channel subfamily H member 2): biochemical pActivity 5.01
- NR2E1 (nuclear receptor subfamily 2 group E member 1): biochemical pActivity 6.3; cellular pActivity 4.46
- OPRK1 (opioid receptor kappa 1): biochemical pActivity 4.96
- OPRM1 (opioid receptor mu 1): biochemical pActivity 4.59
- PMP22 (peripheral myelin protein 22): biochemical pActivity 4.07
- SCN5A (sodium voltage-gated channel alpha subunit 5): biochemical pActivity 5.68; cellular pActivity 5.69
- SIGMAR1 (sigma receptor chaperone 1): biochemical pActivity 7.02; cellular pActivity 5.73
- SLC10A1 (solute carrier family 10 member 1): cellular pActivity 5.26
- SLC22A1 (solute carrier family 22 member 1): cellular pActivity 4.2
- SLC6A2 (solute carrier family 6 member 2): biochemical pActivity 4.97
- SLC6A4 (solute carrier family 6 member 4): biochemical pActivity 5.72; cellular pActivity 6.56
- TMEM97 (transmembrane protein 97): biochemical pActivity 6.45
- TSHR (thyroid stimulating hormone receptor): biochemical pActivity 4.4
